Organism: Homo sapiens
Source: Harmonizome dataset Allen Brain Atlas Prenatal Human Brain Tissue Gene Expression Profiles
Set type: tissue
Association: gene-tissue associations by differential expression of gene across tissues
Measurement: gene expression by microarray

High expression (527):
MPRIP, SHC3, MKNK2, B4GALNT4, RAB43, WTIP, PEDS1-UBE2V1, CTNNBIP1, RGS5, ALDH18A1, PPP1R12C, MICALL1, NSMF, PABPC4, TBC1D16, CCDC85C, SERPINE3, ETS1, PTP4A2, LOC346329, PDPK1, PABPC1, DVL1, TRIM28, CDV3,
RPL6, KLF13, IRAK1, PKN1, IMPDH1, TMEM120B, GNA11, LOC440311, ZNF853, MTA1, MSRA, SYNJ2BP, BSN, REPIN1, TTC3, SHANK3, LGALS13, PABPC3, USP34, EIF3L, GHRH, SH2B3, FAM89B, SAMD1, PEX6,
PACS2, NOA1, MLLT6, TBC1D13, NPIPA3, SUGT1, ZFTA, C1QTNF4, MAZ, OBSCN-AS1, RBFOX2, EBF4, SACK1H, SCRIB, JPH4, ZNF277, NBPF11, SHANK1, DCX, RABL6, WDR44, STK24, WIZ, ZNF124, KREMEN1,
MAP3K10, SARM1, KRT31, EEF2, HTR3A, CSDE1, PTEN, VAV2, MCF2L, DIO2, USF2, MUS81, UBE4B, PCNT, LRP3, PRX, CDH5, KRT34, CHFR, GNPAT, ACACA, GATD1, ZNF91, GP1BB, LINC00294,
IQCE, NBPF3, SOX17, BTF3P11, CTDNEP1, PRICKLE4, LOC284009, GDI2, TRAF7, LOC407835, SEMA6B, BTBD2, PGPEP1, NACA2, POLR1E, DOK6, TMEM250, ZNF492, ERBB4, TAF1D, USP31, FUT7, MAP2K2, JPH3, NOP53,
FCGR3A, TENT4A, RBM15B, GTF3A, NBPF8, NBPF10, DUSP8, IL1B, UFC1, AKT1, IPO4, MCUR1, ASPRV1, HTR1F, CDC42BPB, LSS, NOL4L, NNT, NPIPA5, RNASEH1, PTGFR, LOC730110, MEX3D, FGF13, HMBOX1,
ZNF573, ZNF85, MYH9, ASPNAT, ANKRD13B, ALX1, SPRR2A, POLRMT, EGFL8, TAS2R7, NR3C2, TDRD3, KIF21B, IQCF2, NPIPB8, IQCN, ADGRF5P2, PRKCSH, MAFG, TNS2, PMS2P10, CEP290, SLCO2A1, PHF2, DCAKD,
NPIPB5, PNLDC1, PLEKHH1, HOOK3, PLPPR3, RBBP4P1, LOC645937, TTBK1, SNAI3-AS1, KCNE4, CRIPTO3, RPL23, ETV4, CAMSAP3, ZBTB16, PLEKHM2, SGSM2, ZNF730, LOC100289026, BAG6, ZNF600, RAB11FIP3, SSBP4, KRT33B, KMO,
NPAS1, ACAP3, SRCIN1, DGKD, DDR2, NSA2, MXD4, PTPN9, RBAK, GOLGB1, ZNF675, CES2, SRM, ZNF880, FILIP1L, ZNF726, MEGF8, KIAA1191, SLC4A7, KRT33A, ANKRD24, RRN3P3, EIF4B, STK40, RNPC3,
ZNF750, DYNC1LI2, TPGS1, CHMP3, ADAM30, HDAC5, GJC2, PCDHB1, BICD2, ZNF254, ZNF728, EEF1A1P12, ABCB1, ENG, PIDD1, LINC02210, TAF10, ZNF737, TEK, ZNF681, PALS2, SLC16A4, GUCD1, CIRBP-AS1, RELN,
SPRR2D, FBRSL1, CT62, MAFB, MTIF3, LINC02914, NBPF15, ZNF117, AP1S2, NET1, SLC14A1, MAFK, TBX2, WWTR1, NFIX, ADGRL4, RNF20, WFIKKN1, APOL2, ADISSP, DISP3, EIF4EBP2, PML, NCS1, DENND4B,
LINC01000, TRPC6, NCF1C, RPL3P2, VASH1, SPINK5, HSF1, MAX, IGBP1, SP9, ZNF468, CLEC16A, ZNF595, ADGRF2P, GOSR1, KCTD15, KLHL17, FOXL2, RGS12, PTPN18, RTRAF, ZNF141, MLKL, TEAD4, S100P,
CD34, CTNND2, GOLGA2P10, ADGRF4, DEFA4, C6orf62, SH3TC1, KRT80, FNDC10, KCTD20, CBX3, FAM194C, ATP5F1A, GHDC, LOC648987, EIF3LP3, AIM2, HEXD, FAM168B, PHACTR3, ADGRF5, TUFM, RTN2, FCGR3B, SEPTIN7P2,
ARL4C, IL18RAP, ZNF826P, HAMP, MCTP2, EFNA2, ARAP1, THSD7B, TTC39C, ZNF714, EYA1, GOLGA4, HEATR3, ITGB7, GFM1, TGFBR2, TBC1D5, NXPH1, UBAP2L, VPS26B, GTF3C6, LOC653513, ZC3H13, ITGA5, CEP170B,
SPI1, CYP27C1, NPIPB4, METTL8, PPP6R2, CCNH, SHC2, CCT6A2P, CIC, PPP1R16A, CCK, UQCRBP1, LOC440461, GRK4, ITPRID1, TPRN, UBE2L3, TMEM86B, NR2F6, CLEC4D, FYB1, UBL4B, FSCN3, SERPINF2, EEF1A2,
KDM6B, LRRC61, OASL, WFIKKN2, MYO1B, NCOR2, ZXDC, REXO1, FCN3, ZBED4, MAPKAPK5, ADAMTS13, SETP10, SEC14L1, PXDNL, SOX12, LOC344593, MYO5A, HELZ, FFAR3, AHNAK2, CXCL14, FOXF2, SHE, ZNF92,
ZNF738, CCDC106, TIPE3, NMNAT2, LTAP1, HCAR1, FARP1, NLRC3, MAN2B1, XRCC1, PRKCA, TPRXL, ZNF66, IVNS1ABP, CCL8, KIF2A, ALDH8A1, HHATL, STK32B, LPIN2, AGAP1, SLC38A11, PLS3, NIBAN1, PMS2P2,
CC2D2B, OBSCN, MBOAT2, EOGT, DAP3, ADGRA2, CMTM7, ST6GALNAC2, PRSS27, TMEM119, ADARB2, MYCT1, FLJ45513, MSANTD3, CMKLR1, CASP4, DBNDD1, KCNJ8, CCT6A, IL17D, STRBP, KDM4B, SH3PXD2A, SMIM14, CLIC2,
GNL2, CRAMP1, EMCN, IL16, PMS2P5, TSR2, UGT2B11, LINC00997, MELTF, FNDC8, ITM2A, FAM162B, FOXN3, MNT, CEP104, FAM221A, SNRK, PCDH18, VSTM2A, RFLNB, EVL, MBD3, STK11IP, SAP18, CEACAM6,
P2RY14, BCL2L2, SLC26A1, PURA, KDR, MIX23, C1QTNF3, OTUD6A, ZFR, GARS1, FCER1A, ADPRM, CMPK1, HTRA3, CDK16, FLJ38668, LOC643441, OLFML2A, C18ORF21, UACA, RNF157, STING1, TRPC5, SLC38A5, HLA-DQA2,
NDUFAF2, MBD3L3, DCLRE1B, ST6GALNAC1, ZNF208, LONRF2, SLC2A9, BCR, CNR1, LPAR6, ILF3, PRDM2, GLYR1, BCL6B, DPH2, TRIM16L, NACA4P, ZAR1, LINC02873, CFDP1, CLIP2, COBLL1, GGN, LOC100288860, AFAP1-AS1,
AKTIP, TBX22

Low expression (378):
GP9 FAM117A VAMP1 RDH14 MCHR2 SOAT2 OR7D4 ABCC10 RAD51B RAX2 CIMIP2A IL21 OR6C76 GKN1 SEL1L SPANXA1 RPUSD1 EPN1 SLC61A1 PRSS50 MYRF SAXO1 FFAR1 LOC100129831 OR2Z1
DCBLD1 LRPAP1 FKTN RHO COLQ SLC7A4 GRM4 OR2C1 KRT16 LINC01341 ZNF576 BICDL2 PGAM1P5 WBP11P1 COQ7 RECQL5 HOXC4 ZNF502 TMEM184C LDHC NEU3 GLYAT ABHD10 MRPS12 ISL1
IFT43 RBP5 KIF18B DEFB103B ARHGAP27P1 PTX4 OR51A7 TRIM72 LAMC2 DCUN1D3 TAS2R43 LOC100268168 TMEM242 NAP1L4 KRTAP10-11 PIGK CXCL13 VPREB3 ZFYVE21 SLC25A28 OR1A1 TTLL13 SMCO3 RFX1 OR1F1
NCSTN PFDN6 IGFN1 ZNF214 GPR62 PIERCE2 SCGB2B2 MIR1915HG SLC25A21 LOC338667 SLC17A8 SLURP1 GPR142 P2RY10 LAT PIGV SYPL2 GPR15LG PCDHA8 FLJ23867 MYPN FIGLA KDM4D OR4D10 PCAT4
SPATA12 RPGRIP1L LHX3 WHR1B PUF60 CCDC83 PIGT PRAMEF1 TUBA4B DCUN1D2 SLAMF1 CSHL1 VPS18 C22orf42 PNKD ASB4 TRMT10C C1QL4 PLA2G2E OR2T27 CD70 CHCHD1 IFT70A DRP2 ESPNL
OR6C65 TMEM234 SLC5A10 SRA1 KIRREL3-AS3 LMBRD2 TMEM60 PTPRU GBA1 ACBD4 SLAMF6 RNF26 DEFA5 ADPRS MRNIP ISCA2 RNF215 DCAF12L1 TM2D1 RPS6KA1 ADPGK HDDC3 POMT1 ADCYAP1R1 FARP2
BHLHA15 CCL21 LYRM9 TCTN2 LOC729732 LONP2 ABI3BP NOP56P2 HSBP1 LINGO4 TMEM235 TRIM54 LRCH4 CCDC127 ARL6IP1 ZNF784 G6PC2 CHRNA3 NOC2L LIM2 ISM2 FBXO10 GPR180 FANCL TNFSF9
AQP6 TEKT4P2 TMEM14EP CCDC110 UQCC4 ZFP64 HOXB6 OR10A5 GNLY MROH3P LOC100129478 KCNAB3 TBX10 SMARCD2 TEX36-AS1 NXNL1 BSND RETREG2 PSMB11 CD5 PCDHA13 SH3RF2 CARD19 DKFZP434A062 AMELY
SUOX TPTEP1 B3GNT1 NAXD PHTF2 HELT WBP11 ATP5MC1P5 OR10H3 ZNF526 CSTL1 LOC400099 CTSL3P FBXO36 TMEM41B TUBB4B MPDU1 HROB CDS2 TRPM5 TSACC RPLP2 SCIMP FKBPL ABCA7
TRPC7 CYP17A1 CIRBP RUNX1-IT1 SDF2 TREML2 MRPL14 GSTO2 FLJ25758 SEC22B CFAP276 SUN5 NFKB2 GPR157 ZNF416 NLRC5 CDC50B SLC35B4 PHF13 GOLGA6C HDHD2 ANGPT4 LOC400590 LOC389332 PDK2
SLC6A3 VTN SLC71A2 AIFM2 RNF183 PLIN5 MAT1A MTNR1A MARCKS WDR59 OPRL1 PDCD6 GEMIN7 GET4 PTGER2 DEFB124 LIAT1 RNASE13 CPLANE2 TMEM208 MTO1 PLEKHG7 OR4A16 TNFSF14 GOLGA8IP
PRG3 SYVN1 SPIN4 GOLT1A ABCF3 CALR FANCF SRPRA ATP2B2 HARBI1 LRRC4B SHOX2 VPS52 OR2AG2 CRYGN GRWD1 TMEM86A PLA2G4D OR51F1 PIP5K1P1 SPPL3 ZNF844 PYCR2 SPANXN4 ZNHIT2
KRTAP23-1 MYDGF HDHD3 PLEKHA5 ZNF263 ACR TSPYL2 IGSF22 CALM2 CNTNAP3P2 TPRA1 METTL27 SLC4A5 CPT1B CHODL RSPO1 TNFRSF9 C18orf15 NEGR1 LOC650157 PCDHGC5 AAMP CARNMT1 DNASE1 FAM222B
SLC2A8 MANF KIAA0825 SLC22A13 CYP7A1 LINC01465 RBBP8NL LOC649305 SERTAD3 MIR663AHG PARS2 C8orf76 CLEC4E ZNF691 PRLH CGN EXT2 COPS6 BBS4 P3H4 TEX264 OR51T1 CTSL THRSP AAR2
EML2 ESRP2 ZSWIM3 GRIN3B LINC00307 CRELD1 SELENOF PYROXD2 P2RY2 EIF1AD DSC3 FUT5 NAT10 GEMIN8P4 PPT1 ZNF648 TBC1D3P5 FGF17 USP51 TNP2 HSD17B1 BEX3 ERLN RNF139 MEIOB
TPI1 CD164L2 HTR1D

Set: MZ in rostral cingulate cortex
